Organism: Escherichia coli K-12
Source: Gene Ontology annotations
Aspect: biological process
Evidence codes: EXP inferred from experiment; IDA direct assay; IMP mutant phenotype; NAS non-traceable author statement

Genes annotated directly (9):
- alsA (D-allose ABC transporter ATP binding subunit): involved in, NAS PMID:9401019
- alsB (D-allose ABC transporter periplasmic binding protein): involved in, NAS PMID:9401019
- alsC (D-allose ABC transporter membrane subunit): involved in, NAS PMID:9401019
- rbsA (ribose ABC transporter ATP binding subunit): acts upstream of or within, IMP PMID:6327617 | involved in, IDA PMID:25533465
- rbsB (ribose ABC transporter periplasmic binding protein): acts upstream of or within, IDA PMID:1304894; IMP PMID:6327617 | involved in, IDA PMID:25533465
- rbsC (ribose ABC transporter membrane subunit): acts upstream of or within, IMP PMID:6327617 | involved in, IDA PMID:25533465
- xylF (xylose ABC transporter periplasmic binding protein): acts upstream of or within, EXP PMID:9673030
- xylG (xylose ABC transporter ATP binding subunit): acts upstream of or within, EXP PMID:9673030
- xylH (xylose ABC transporter membrane subunit): acts upstream of or within, EXP PMID:9673030

Complexes and other annotated entities (2):
- D-allose ABC transporter complex: involved in, NAS PMID:9401019
- RbsABC ribose ABC transporter: involved in, IDA PMID:25533465

GO term: D-ribose transmembrane transport
The process in which D-ribose is transported across a lipid bilayer, from one side of a membrane to the other. As beta-D-ribofuranose, D-ribose forms the glycose group of all ribonucleosides, ribonucleotides and ribonucleic acids, and also of ribose phosphates, various glycosides, some coenzymes and some forms of vitamin B12.
Identifier: GO:0015752
Parent terms: is a pentose transmembrane transport
